Organism: Homo sapiens
Source: Enrichr library Rare Diseases AutoRIF ARCHS4 Predictions
Set type: genes associated with a disease
Resource: https://amp.pharm.mssm.edu/geneshot/

Genes (200):
ABCC1, ACTR2, ADAM8, ADCY7, ADGRE2, ADGRE5, AMPD3, ANXA11, AOAH, AP5B1, APBB1IP, APOBR, ARAP1, ARHGAP27, ARHGAP30, ARHGAP4, ARHGAP45, ARHGEF1, ARHGEF2, ARRB2, ATP2A3, BCL3, BTK, CCR1, CD53,
CEBPB, CFP, CHST11, CMTR1, CORO1A, CRTC2, CSF2RB, CSK, CTDSP1, CTSS, CTSZ, CYBA, CYTH1, CYTH4, DENND4B, DHX58, DNM2, DOCK2, DOCK8, DOK3, EFHD2, EHBP1L1, EHD1, ELF4, ELL,
EMILIN2, EML3, FBRS, FERMT3, FGR, FMNL1, GAK, GBP2, GMIP, GNA15, GNAI2, GPSM3, GRAMD1A, GRK2, GRK6, GRN, HCK, HCLS1, HELZ2, HLA-A, HLA-B, HLA-E, IKZF1, IL10RA, IL17RA,
IL4R, IL6R, IRAK3, IRF5, ISY1-RAB43, ITGAX, KHNYN, KLF13, LAPTM5, LCP1, LCP2, LGALS9, LILRB2, LILRB3, LITAF, LRCH4, LSP1, LYN, MAN2B1, MAP2K3, MAPKAPK2, MCL1, MGAT1, MPEG1, MSN,
MX2, MYD88, MYO1F, MYO1G, MYO9B, NADK, NBEAL2, NCF1, NCF1B, NCF1C, NCF2, NCF4, NCKAP1L, NFKB1, NFKB2, NFKBIE, NINJ1, NLRC5, NOD2, NRROS, OGFR, OSCAR, PARP10, PARVG, PBX2,
PIK3AP1, PIK3CD, PIK3R5, PILRA, PIM3, PLCB2, PLEK, PLEKHO1, PLEKHO2, PPP1R18, PPP6R1, PRKCD, PRMT2IP, PTK2B, PTPN1, PTPN6, RAB35, RAPGEF1, RASSF5, RELB, RELT, RHOG, RIN3, RNF19B, RPS6KA1,
SBNO2, SECTM1, SEPTIN9, SH3BP1, SHKBP1, SIGLEC9, SIPA1, SLC15A3, SMAP2, SPI1, SQOR, STAT5A, STAT5B, STAT6, STK40, STX11, STXBP2, SUN2, SYK, TAP1, TBXAS1, TCIRG1, TEP1, TFEB, TGFB1,
THEMIS2, TICAM1, TLN1, TLR2, TLR8, TMEM127, TNFAIP2, TNFRSF14, TNFRSF1B, TNIP1, TRAF1, TRAPPC10, TRIM25, TYK2, TYMP, UNC13D, UNC93B1, VASP, VAV1, VSIR, WAS, WIPF1, XPO6, ZC3H12A, ZNF710

Gene list: Acute myeloblastic leukemia type 6
